BL1490 (NIPBL)
Homo sapiens, Harmonizome dataset NURSA Protein Complexes

Set type: protein complex
Association: protein-protein complex associations by identification of protein in complex recovered using IP-MS
Measurement: protein complex by immuno-precipitation followed by mass spectrometry

Genes (48):
ATXN1L CCDC158 CIC CPD CPOX CSGALNACT1 DCD DDX21 EEF1A1 EEF1A2 ELOB ESCO2 EXOSC2 GTF2I HNRNPU HSPA1B HSPA1L HSPA2 HSPA5 HSPA6 HSPA8 HSPB1 KNL1 LMNA LYZ
MLLT10 MYH14 NUCLEOLIN NUMA1 PCBP1 PLEC PLPPR4 RPL11 RPL22 RPS16 RUVBL2 RYR3 SF3B3 SYNE1 TOP2A TOP2B TUBA3E TUBB TUBB2A TUBB4B TUBB6 VIM ZBED3
